Disease: autosomal recessive spinocerebellar ataxia 4
Species: Danio rerio
Database: Alliance of Genome Resources disease annotations
Description: An autosomal recessive cerebellar ataxia characterized by ataxic gait with spasticity, hyperreflexia of the lower limbs, and mitochondrial defects that has material basis in homozygous or compound heterozygous mutation in the VPS13D gene on chromosome 1p36.22-p36.21.
Identifier: DOID:0111611
Synonyms: autosomal recessive cerebellar ataxia-saccadic intrusion syndrome; SCA24; SCAR4; SCASI; spinocerebellar ataxia 24; spinocerebellar ataxia with saccadic intrusions
Parent terms: is a autosomal recessive cerebellar ataxia
Evidence codes: IEA electronic annotation

Associated genes (3):
- vps13a (vacuolar protein sorting 13 homolog A): implicated via orthology, IEA based on VPS13 (Sce)
- vps13c (vacuolar protein sorting 13 homolog C): implicated via orthology, IEA based on VPS13 (Sce)
- vps13d (vacuolar protein sorting 13 homolog D): implicated via orthology, IEA based on VPS13D (Hsa), Vps13D (Dme)
